Organism: Homo sapiens
Source: miEAA, GO Annotations indirect mature

microRNAs (355):
hsa-miR-548u, hsa-miR-143-5p, hsa-miR-302e, hsa-miR-3135b, hsa-miR-4732-3p, hsa-miR-20a-5p, hsa-miR-6791-3p, hsa-miR-520g-3p, hsa-miR-6876-3p, hsa-miR-4742-3p, hsa-miR-942-5p, hsa-miR-548b-5p, hsa-miR-1206, hsa-miR-4672, hsa-miR-8072, hsa-miR-5571-5p, hsa-miR-4294, hsa-miR-6516-5p, hsa-miR-4659a-3p, hsa-miR-136-5p, hsa-miR-7113-3p, hsa-miR-2116-3p, hsa-miR-6799-5p, hsa-miR-4633-3p, hsa-miR-520a-3p,
hsa-miR-508-5p, hsa-miR-548aq-5p, hsa-miR-455-3p, hsa-miR-4789-3p, hsa-let-7d-5p, hsa-miR-6758-3p, hsa-miR-6783-3p, hsa-miR-548k, hsa-miR-150-5p, hsa-miR-3191-5p, hsa-miR-520e-3p, hsa-miR-3934-5p, hsa-miR-5590-3p, hsa-miR-532-3p, hsa-miR-548ad-5p, hsa-miR-324-3p, hsa-miR-548y, hsa-miR-6767-3p, hsa-miR-580-3p, hsa-miR-1260b, hsa-miR-4781-3p, hsa-miR-3155b, hsa-miR-7-5p, hsa-miR-374b-5p, hsa-miR-548h-3p,
hsa-miR-939-5p, hsa-miR-5589-5p, hsa-miR-1827, hsa-miR-431-5p, hsa-miR-218-2-3p, hsa-miR-8082, hsa-miR-6773-3p, hsa-miR-1307-3p, hsa-miR-450b-3p, hsa-miR-186-5p, hsa-miR-548bb-5p, hsa-miR-520b-3p, hsa-miR-26b-5p, hsa-miR-3133, hsa-miR-1295b-3p, hsa-miR-4447, hsa-miR-423-5p, hsa-miR-548ac, hsa-miR-4277, hsa-miR-6777-5p, hsa-miR-3622b-5p, hsa-miR-3180-3p, hsa-miR-125b-5p, hsa-miR-335-5p, hsa-let-7b-5p,
hsa-miR-3196, hsa-miR-574-5p, hsa-miR-4430, hsa-miR-6818-3p, hsa-miR-520c-3p, hsa-miR-129-5p, hsa-miR-1224-5p, hsa-miR-1915-3p, hsa-miR-512-3p, hsa-miR-149-5p, hsa-miR-7110-3p, hsa-miR-548bb-3p, hsa-miR-155-5p, hsa-miR-5001-3p, hsa-miR-548d-3p, hsa-miR-769-3p, hsa-miR-548a-5p, hsa-miR-670-3p, hsa-miR-6778-3p, hsa-miR-3193, hsa-miR-6893-5p, hsa-miR-1247-3p, hsa-miR-3677-5p, hsa-miR-4707-3p, hsa-miR-4770,
hsa-miR-6846-5p, hsa-miR-5693, hsa-miR-548as-5p, hsa-miR-1304-3p, hsa-miR-302b-3p, hsa-miR-6889-5p, hsa-miR-4530, hsa-miR-7160-5p, hsa-miR-6816-5p, hsa-let-7a-5p, hsa-miR-4713-3p, hsa-miR-1229-3p, hsa-miR-4682, hsa-miR-619-5p, hsa-miR-4713-5p, hsa-miR-7161-5p, hsa-miR-4726-3p, hsa-miR-3178, hsa-let-7c-5p, hsa-miR-345-3p, hsa-miR-559, hsa-miR-6512-3p, hsa-miR-6504-3p, hsa-miR-6879-3p, hsa-miR-526b-3p,
hsa-miR-6088, hsa-miR-4311, hsa-miR-373-3p, hsa-miR-1281, hsa-let-7g-3p, hsa-miR-6741-3p, hsa-miR-6500-5p, hsa-miR-3915, hsa-let-7f-5p, hsa-miR-552-3p, hsa-miR-6086, hsa-miR-4488, hsa-miR-4478, hsa-miR-6858-5p, hsa-miR-6852-5p, hsa-miR-1226-3p, hsa-miR-4437, hsa-miR-3198, hsa-miR-5004-5p, hsa-miR-6771-3p, hsa-miR-6849-3p, hsa-miR-492, hsa-miR-3177-5p, hsa-miR-548av-5p, hsa-miR-186-3p,
hsa-miR-548ay-5p, hsa-miR-6801-5p, hsa-miR-5692b, hsa-miR-4714-5p, hsa-miR-194-3p, hsa-miR-6793-3p, hsa-let-7i-5p, hsa-miR-5694, hsa-miR-4708-5p, hsa-miR-766-3p, hsa-miR-7113-5p, hsa-miR-342-3p, hsa-miR-1304-5p, hsa-miR-215-3p, hsa-miR-6720-5p, hsa-miR-4775, hsa-miR-5584-3p, hsa-miR-6817-3p, hsa-miR-6829-3p, hsa-miR-93-5p, hsa-miR-665, hsa-miR-548ap-5p, hsa-miR-2278, hsa-miR-5692c, hsa-miR-548am-5p,
hsa-miR-3940-3p, hsa-miR-4772-3p, hsa-miR-16-5p, hsa-miR-3927-3p, hsa-miR-1289, hsa-miR-6071, hsa-miR-660-3p, hsa-miR-6840-3p, hsa-miR-590-3p, hsa-miR-548ar-5p, hsa-miR-20b-5p, hsa-miR-374a-5p, hsa-miR-302d-3p, hsa-miR-5089-5p, hsa-miR-3929, hsa-miR-6888-3p, hsa-miR-4534, hsa-miR-4451, hsa-miR-8485, hsa-miR-4716-5p, hsa-miR-4649-3p, hsa-miR-4638-5p, hsa-miR-3615, hsa-miR-372-3p, hsa-miR-4695-5p,
hsa-miR-515-5p, hsa-miR-483-3p, hsa-miR-4472, hsa-miR-618, hsa-miR-6764-5p, hsa-miR-421, hsa-miR-7151-3p, hsa-miR-8055, hsa-miR-6874-5p, hsa-miR-498-5p, hsa-let-7g-5p, hsa-miR-5698, hsa-miR-142-5p, hsa-miR-629-3p, hsa-miR-32-3p, hsa-miR-6867-5p, hsa-miR-548au-5p, hsa-miR-34a-5p, hsa-miR-940, hsa-miR-548ae-5p, hsa-miR-519e-5p, hsa-miR-548ak, hsa-miR-4433a-3p, hsa-miR-4685-5p, hsa-miR-4722-5p,
hsa-miR-143-3p, hsa-miR-638, hsa-miR-4500, hsa-miR-106b-5p, hsa-miR-1976, hsa-miR-4751, hsa-miR-6838-3p, hsa-miR-4467, hsa-miR-504-3p, hsa-miR-6823-5p, hsa-miR-670-5p, hsa-miR-5088-5p, hsa-miR-500b-3p, hsa-miR-4458, hsa-miR-3155a, hsa-miR-3184-3p, hsa-miR-520h, hsa-miR-891a-3p, hsa-miR-302a-3p, hsa-miR-377-3p, hsa-miR-526b-5p, hsa-miR-6867-3p, hsa-miR-5586-5p, hsa-miR-3960, hsa-miR-6814-5p,
hsa-miR-4519, hsa-miR-4731-5p, hsa-miR-4486, hsa-miR-6768-5p, hsa-miR-4320, hsa-miR-4267, hsa-miR-3160-3p, hsa-miR-4284, hsa-miR-539-5p, hsa-miR-214-5p, hsa-miR-4485-5p, hsa-miR-17-5p, hsa-miR-6506-5p, hsa-let-7a-2-3p, hsa-miR-6875-3p, hsa-miR-4319, hsa-miR-106a-5p, hsa-miR-6836-3p, hsa-miR-6890-3p, hsa-miR-548l, hsa-miR-548as-3p, hsa-miR-1343-5p, hsa-miR-6847-5p, hsa-miR-4301, hsa-miR-216b-5p,
hsa-miR-3190-5p, hsa-miR-4435, hsa-miR-1237-5p, hsa-miR-340-5p, hsa-miR-369-3p, hsa-miR-593-3p, hsa-miR-4653-5p, hsa-miR-125a-5p, hsa-miR-6742-3p, hsa-miR-3664-5p, hsa-miR-18a-3p, hsa-miR-4743-3p, hsa-miR-548z, hsa-miR-3652, hsa-miR-377-5p, hsa-miR-6895-3p, hsa-miR-6848-5p, hsa-miR-2276-3p, hsa-miR-181a-5p, hsa-miR-548w, hsa-miR-4454, hsa-miR-4539, hsa-miR-6514-5p, hsa-miR-3692-5p, hsa-miR-484,
hsa-miR-626, hsa-miR-4659b-3p, hsa-miR-6499-3p, hsa-miR-6807-5p, hsa-miR-548o-5p, hsa-miR-4697-5p, hsa-miR-1539, hsa-miR-193b-3p, hsa-miR-548j-5p, hsa-miR-8054, hsa-miR-4524b-3p, hsa-miR-6831-5p, hsa-miR-5587-5p, hsa-miR-520a-5p, hsa-miR-499b-3p, hsa-miR-520d-3p, hsa-let-7e-5p, hsa-miR-3921, hsa-miR-4689, hsa-miR-6837-5p, hsa-miR-6808-5p, hsa-miR-519d-3p, hsa-miR-6884-5p, hsa-miR-93-3p, hsa-miR-98-5p,
hsa-miR-3180, hsa-miR-4797-5p, hsa-miR-6844, hsa-miR-6501-3p, hsa-miR-3120-5p, hsa-miR-485-5p, hsa-miR-1224-3p, hsa-miR-338-3p, hsa-miR-4768-3p, hsa-miR-6873-3p, hsa-miR-548h-5p, hsa-miR-24-3p, hsa-miR-499a-3p, hsa-miR-1343-3p, hsa-miR-4661-5p, hsa-miR-203b-3p, hsa-miR-1260a, hsa-miR-4309, hsa-miR-1-3p, hsa-miR-1296-3p, hsa-miR-302c-3p, hsa-miR-548i, hsa-miR-939-3p, hsa-miR-525-5p, hsa-miR-548ab,
hsa-miR-548c-5p, hsa-miR-6812-3p, hsa-miR-122-5p, hsa-miR-548d-5p, hsa-miR-3156-3p

microRNA set: acyl-CoA metabolic process (GO:0006637)
